PMC9538974-JCB 202111137 TableS3.xlsx-AD16 EX527 Up Genes GO BP-Unnamed 63
Homo sapiens, Enrichr library Rummagene signatures

Study: PMC9538974
Set type: gene sets mined from supplementary tables of open-access papers
Resource: https://rummagene.com/

Labelled up (17):
ABCA2, ATP1B1, CAD, FN1, HCN2, LAMA1, MYH9, NOTCH2, PDK4, PDXDC1, PDXDC2P, PLXND1, RANBP9, TRPM4, TRPM7, VAV3, WDR1
